Organism: Homo sapiens
Source: Harmonizome dataset GO Biological Process Annotations
Set type: biological process
Association: gene-biological process associations from curated gene annotations
Measurement: association by literature curation

Genes (70):
INO80, CDC45, MDC1, PRKDC, HUS1B, AP5S1, RAD51C, UBE2N, SLX4, KASH5, GEN1, RAD21L1, MCM8, TP53BP1, RPA3, MRE11, SPIDR, ATR, MORF4L1, BRCA2, AP5Z1, NBN, XRCC2, RAD50, RAD51AP1,
RAD54L, POLN, NSMCE2, RAD51, LIG1, SFPQ, RAD54B, H2AX, BLM, RPA1, TONSL, PSMD14, ZSWIM7, MCM9, SFR1, NABP2, CDC7, SWSAP1, APEX1, RBBP8, MTOR, NABP1, YY1, SMC6, SMG1,
RAD52, RAD51D, SMC5, ZFYVE26, MEIOB, XRCC3, REC8, PALB2, ATM, HUS1, SEM1, FAN1, BRCA1, SWI5, RAD51B, MMS22L, HELQ, WDR48, RPA2, ERCC4

Gene set: double-strand break repair via homologous recombination
The error-free repair of a double-strand break in DNA in which the broken DNA molecule is repaired using homologous sequences. A strand in the broken DNA searches for a homologous region in an intact chromosome to serve as the template for DNA synthesis. The restoration of two intact DNA molecules results in the exchange, reciprocal or nonreciprocal, of genetic material between the intact DNA molecule and the broken DNA molecule. (Gene Ontology, GO_0000724)
Link: http://amigo.geneontology.org/amigo/term/GO:0000724
